Organism: Homo sapiens
Source: Enrichr library Rummagene signatures
Set type: gene sets mined from supplementary tables of open-access papers
Resource: https://rummagene.com/

Labelled down (53):
- ABCF2 (ATP binding cassette subfamily F member 2)
- ABCF2-H2BK1 (ABCF2-H2BK1 readthrough)
- ADGRE2 (adhesion G protein-coupled receptor E2)
- ADGRE5 (adhesion G protein-coupled receptor E5)
- AMER1 (APC membrane recruitment protein 1)
- ARHGEF16 (Rho guanine nucleotide exchange factor 16)
- ATOH8 (atonal bHLH transcription factor 8)
- CARD11 (caspase recruitment domain family member 11)
- CNIH3 (cornichon family AMPA receptor auxiliary protein 3)
- COL13A1 (collagen type XIII alpha 1 chain)
- COL17A1 (collagen type XVII alpha 1 chain)
- DBN1 (drebrin 1)
- ECE2 (endothelin converting enzyme 2)
- FRMD6 (FERM domain containing 6)
- GALNT9 (polypeptide N-acetylgalactosaminyltransferase 9)
- GLIS3 (GLIS family zinc finger 3)
- GRB10 (growth factor receptor bound protein 10)
- GREM2 (gremlin 2, DAN family BMP antagonist)
- H4C1 (H4 clustered histone 1)
- H4C11 (H4 clustered histone 11)
- H4C12 (H4 clustered histone 12)
- H4C13 (H4 clustered histone 13)
- H4C14 (H4 clustered histone 14)
- H4C15 (H4 clustered histone 15)
- H4C16 (H4 histone 16)
- H4C2 (H4 clustered histone 2)
- H4C3 (H4 clustered histone 3)
- H4C4 (H4 clustered histone 4)
- H4C5 (H4 clustered histone 5)
- H4C6 (H4 clustered histone 6)
- H4C8 (H4 clustered histone 8)
- H4C9 (H4 clustered histone 9)
- HRH1 (histamine receptor H1)
- LTBP2 (latent transforming growth factor beta binding protein 2)
- MAP2K3 (mitogen-activated protein kinase kinase 3)
- MEX3B (mex-3 RNA binding family member B)
- MYO10 (myosin X)
- NRP2 (neuropilin 2)
- PACSIN2 (protein kinase C and casein kinase substrate in neurons 2)
- PFKFB3 (6-phosphofructo-2-kinase/fructose-2,6-biphosphatase 3)
- PLXNA4 (plexin A4)
- PRDM16 (PR/SET domain 16)
- PSD3 (pleckstrin and Sec7 domain containing 3)
- SASH1 (SAM and SH3 domain containing 1)
- SEL1L3 (SEL1L family member 3)
- STARD13 (StAR related lipid transfer domain containing 13)
- STON2 (stonin 2)
- TBC1D16 (TBC1 domain family member 16)
- TCERG1L (transcription elongation regulator 1 like)
- TP53I11 (tumor protein p53 inducible protein 11)
- TRAF3 (TNF receptor associated factor 3)
- ZDHHC11 (zDHHC palmitoyltransferase 11)
- ZDHHC11B (zDHHC palmitoyltransferase 11B (putative))

Gene set: PMC9619222-CTM2-12-e1006-s006.xlsx-supplemental Table5-39 Common Elements In DEG Down And DMR Hyper
Study: PMC9619222
